Organism: Rattus norvegicus
Source: Gene Ontology annotations
Aspect: molecular function
Evidence codes: IBA biological aspect of ancestor; IEA electronic annotation; ISO sequence orthology; ISS sequence or structural similarity

Genes annotated directly (4):
- Atad1 (ATPase family, AAA domain containing 1): enables, ISS; IEA
- Atp13a1 (ATPase 13A1): enables, IBA; ISO
- Pex1 (peroxisomal biogenesis factor 1): enables, IEA; ISO
- Pex6 (peroxisomal biogenesis factor 6): enables, ISS; IEA; ISO

GO term: membrane protein dislocase activity
The activity of removing a protein from a membrane, by binding to a transmembrane helical fragment of a tail-anchored protein and releasing it from the the hydrophobic region of one or both lipid bilayers. The reaction is driven by ATP hydrolysis.
Identifier: GO:0140567
Parent terms: is a protein carrier activity; is a ATP-dependent activity
